# neuropathy

Organism: Danio rerio
Source: Alliance of Genome Resources disease annotations
Further genes annotated only to more specific terms: 1763
Evidence codes: IEA electronic annotation; TAS traceable author statement

A nervous system disease that is located in nerves or nerve cells.

Associated genes (26):
- ctss2.1 (cathepsin S, ortholog2, tandem duplicate 1): implicated via orthology, IEA based on CTSS (Hsa)
- med24 (mediator complex subunit 24): implicated, TAS (w24) PMID:26685876
- jupa (junction plakoglobin a): implicated via orthology, IEA based on arm (Dme)
- grin1a (glutamate ionotropic receptor NMDA type subunit 1a): marker via orthology, IEA based on Grin1 (Rno)
- ep300b (EP300 lysine acetyltransferase b): implicated via orthology, IEA based on Ep300 (Rno)
- ctnnb1 (catenin beta 1): implicated via orthology, IEA based on arm (Dme)
- tnfa (tumor necrosis factor a (TNF superfamily, member 2)): marker via orthology, IEA based on TNF (Hsa) | implicated via orthology, IEA based on Tnf (Rno)
- grin2bb (glutamate ionotropic receptor NMDA type subunit 2B b): marker via orthology, IEA based on Grin2b (Rno)
- ccl38.6 (chemokine (C-C motif) ligand 38, duplicate 6): marker via orthology, IEA based on Ccl2 (Rno)
- ctnnb2 (catenin, beta 2): implicated via orthology, IEA based on arm (Dme)
- tnfb (tumor necrosis factor b (TNF superfamily, member 2)): marker via orthology, IEA based on TNF (Hsa)
- stmn2a (stathmin 2a): implicated via orthology, IEA based on Stmn2 (Mmu)
- ccl35.2 (chemokine (C-C motif) ligand 35, duplicate 2): marker via orthology, IEA based on Ccl2 (Rno)
- ctss1 (cathepsin S, ortholog 1): implicated via orthology, IEA based on CTSS (Hsa)
- stmn2b (stathmin 2b): implicated via orthology, IEA based on Stmn2 (Mmu)
- jupb (junction plakoglobin b): implicated via orthology, IEA based on arm (Dme)
- ccl38.1 (chemokine (C-C motif) ligand 38, duplicate 1): marker via orthology, IEA based on Ccl2 (Rno)
- grin2aa (glutamate ionotropic receptor NMDA type subunit 2A a): marker via orthology, IEA based on Grin2a (Rno)
- grin2ba (glutamate ionotropic receptor NMDA type subunit 2B a): marker via orthology, IEA based on Grin2b (Rno)
- yars1 (tyrosyl-tRNA synthetase 1): implicated via orthology, IEA based on TYS1 (Sce)
- ctssl (cathepsin S, like): implicated via orthology, IEA based on CTSS (Hsa)
- trpv4 (transient receptor potential cation channel, subfamily V, member 4): implicated via orthology, IEA based on TRPV4 (Hsa)
- cdk5 (cyclin dependent kinase 5): implicated via orthology, IEA based on Cdk5 (Rno)
- slc25a46 (solute carrier family 25 member 46): implicated via orthology, IEA based on Slc25A46b (Dme)
- ep300a (EP300 lysine acetyltransferase a): implicated via orthology, IEA based on Ep300 (Rno)
- ctss2.2 (cathepsin S, ortholog 2, tandem duplicate 2): implicated via orthology, IEA based on CTSS (Hsa)

Identifier: DOID:870
Synonyms: peripheral neuropathy
Parent terms: is a peripheral nervous system disease
Child terms with annotated genes: hereditary sensory and autonomic neuropathy (25); small fiber neuropathy (5); early-childhood-onset neurodegeneration with retinitis pigmentosa, sensorineural hearing loss, and demyelinating peripheral neuropathy (2); agenesis of the corpus callosum with peripheral neuropathy (1); familial episodic pain syndrome (3); mononeuropathy (177); neuritis (220); motor peripheral neuropathy (283); sensory peripheral neuropathy (4); inflammatory and toxic neuropathy (12); brachial plexus neuropathy (2); neuromuscular disease (1277); cranial nerve disease (373); axonal neuropathy (8); Familial Visceral Neuropathy (2); diabetic neuropathy (95)
